Organism: Xenopus laevis
Source: Alliance of Genome Resources disease annotations
Evidence codes: IEA electronic annotation

Associated genes (2):
- capn3.L (calpain 3 L homeolog): implicated via orthology, IEA based on CAPN3 (Hsa)
- capn3.S (calpain 3 S homeolog): implicated via orthology, IEA based on CAPN3 (Hsa)

Disease: autosomal recessive limb-girdle muscular dystrophy type 2A
An autosomal recessive limb-girdle muscular dystrophy that has material basis in homozygous or compound heterozygous mutation in the gene encoding the proteolytic enzyme calpain-3 (CAPN3) on chromosome 15q15.
Identifier: DOID:0110275
Synonyms: autosomal recessive limb-girdle muscular dystrophy, 1; calpainopathy; Leyden-Moebius muscular dystrophy; LGMD2; LGMD2A; LGMDR1
Parent terms: is a autosomal recessive limb-girdle muscular dystrophy
